Rous Sarcoma
Homo sapiens, Harmonizome dataset DisGeNET Gene-Disease Associations

Link: https://www.disgenet.org/browser/0/1/0/C0086942
Set type: disease
Association: gene-disease associations curated from genetic association studies
Measurement: genetic association by data aggregation from genome-wide association and other genetic association studies

Genes (57):
CDKN2A, CAP1, SLC7A1, BRCA1, ADM, PBX1, EGF, SRF, FOLR1, MICA, SFTPB, SRC, LDLR, PRL, GPT, KLK1, PIK3CD, KCNH2, CEBPZ, LNPEP, INS, LCK, TNPO3, GPX1, SORBS1,
KNG1, RPS27A, PIK3CA, PIK3CB, TREH, SPARC, SERPINA1, MYC, CEACAM5, PIK3CG, TGFB1, RASA3, STEAP3, GLB1, UBC, BRD4, F9, CFTR, ACTB, TGFA, COL1A2, HRAS, ABL1, POTEF, PNP,
HACD1, CAV1, SERPINB6, NPPA, HTR1A, GH1, DMD
